# limb-girdle muscle weakness

Organism: Homo sapiens
Source: Harmonizome dataset HPO Gene-Disease Associations
Set type: phenotype
Association: gene-phenotype associations by mapping disease genes to disease phenotypes
Measurement: association by data aggregation

Weakness of the limb-girdle muscles (also known as the pelvic and shoulder girdles), that is, lack of strength of the muscles around the shoulders and the pelvis. (Human Phenotype Ontology, HP_0003325)

Genes (21):
GNE SMCHD1 SGCB TRIM32 COL6A2 CRYAB TNPO3 HNRNPDL COL6A1 MATR3 DNA2 DNAJB6 ANO5 SGCA VCP POMT1 LMNA DAG1 COL6A3 FKRP MYOT

Link: http://compbio.charite.de/hpoweb/showterm?id=HP:0003325
